Hypersarcosinemia
Homo sapiens, Human Phenotype Ontology gene annotations

An elevated plasma concentration of sarcosine.

Identifier: HP:0010896
Synonyms: High plasma sarcosine levels
Parent terms: is a Abnormal circulating sarcosine concentration

Genes with this phenotype in their diseases (1):
- SARDH (sarcosine dehydrogenase): Sarcosinemia (ORPHA:3129, obligate); sarcosinemia (OMIM:268900)
